positive regulation of protein kinase C activity (GO:1900020)
Homo sapiens, miEAA, GO Annotations indirect mature

microRNAs (87):
hsa-miR-183-3p, hsa-miR-26b-5p, hsa-miR-513a-5p, hsa-miR-5011-5p, hsa-miR-4635, hsa-miR-21-5p, hsa-miR-374a-5p, hsa-miR-578, hsa-miR-155-5p, hsa-miR-146a-5p, hsa-miR-218-5p, hsa-let-7c-3p, hsa-miR-301b-3p, hsa-miR-411-3p, hsa-miR-125a-5p, hsa-miR-27b-3p, hsa-miR-4762-3p, hsa-miR-7-1-3p, hsa-miR-876-5p, hsa-miR-340-5p, hsa-miR-875-5p, hsa-miR-154-3p, hsa-miR-154-5p, hsa-miR-188-5p, hsa-miR-27a-5p,
hsa-miR-3163, hsa-miR-4452, hsa-miR-190a-3p, hsa-miR-122-5p, hsa-miR-26a-5p, hsa-miR-101-3p, hsa-miR-1290, hsa-miR-3667-5p, hsa-miR-526b-5p, hsa-miR-3924, hsa-miR-135a-5p, hsa-miR-133a-5p, hsa-miR-30a-5p, hsa-miR-520e-3p, hsa-miR-216a-3p, hsa-miR-219a-5p, hsa-miR-98-5p, hsa-miR-132-3p, hsa-miR-4307, hsa-miR-302b-3p, hsa-miR-5187-3p, hsa-miR-6083, hsa-miR-1277-5p, hsa-miR-379-3p, hsa-miR-5004-3p,
hsa-miR-4427, hsa-miR-137-3p, hsa-miR-27a-3p, hsa-miR-124-3p, hsa-miR-92a-3p, hsa-miR-380-3p, hsa-miR-4680-3p, hsa-miR-7-5p, hsa-miR-146b-5p, hsa-miR-491-5p, hsa-miR-335-5p, hsa-miR-133a-3p, hsa-miR-128-3p, hsa-miR-487b-3p, hsa-miR-133b, hsa-miR-542-5p, hsa-miR-200a-3p, hsa-miR-3662, hsa-miR-216a-5p, hsa-miR-2861, hsa-miR-516a-3p, hsa-miR-520b-3p, hsa-miR-1-5p, hsa-miR-16-5p, hsa-miR-148b-3p,
hsa-miR-4495, hsa-miR-3167, hsa-miR-3681-3p, hsa-miR-186-5p, hsa-miR-3622b-5p, hsa-miR-624-3p, hsa-miR-145-5p, hsa-miR-33a-3p, hsa-miR-1-3p, hsa-miR-125b-5p, hsa-let-7a-5p, hsa-miR-574-3p
